Gene list: mitotic sister chromatid cohesion
Species: Homo sapiens
Database: Harmonizome dataset GO Biological Process Annotations 2025
Description: The cell cycle process in which the sister chromatids of a replicated chromosome are joined along the entire length of the chromosome, from their formation in S phase through metaphase during a mitotic cell cycle. This cohesion cycle is critical for high fidelity chromosome transmission. (Gene Ontology, GO_0007064)
Link: http://amigo.geneontology.org/amigo/term/GO:0007064
Set type: biological process
Association: gene-biological process associations from curated gene annotations
Measurement: association by literature curation

Genes (20):
- RAD21 (RAD21 cohesin complex component)
- ESCO2 (establishment of sister chromatid cohesion N-acetyltransferase 2)
- NAA50 (N-alpha-acetyltransferase 50, NatE catalytic subunit)
- MAU2 (MAU2 sister chromatid cohesion factor)
- PDS5B (PDS5 cohesin associated factor B)
- SMC3 (structural maintenance of chromosomes 3)
- STAG2 (STAG2 cohesin complex component)
- SMC1A (structural maintenance of chromosomes 1A)
- BOD1 (biorientation of chromosomes in cell division 1)
- POGZ (pogo transposable element derived with ZNF domain)
- CDCA5 (cell division cycle associated 5)
- PMEPA1 (prostate transmembrane protein, androgen induced 1)
- ESCO1 (establishment of sister chromatid cohesion N-acetyltransferase 1)
- PDS5A (PDS5 cohesin associated factor A)
- RB1 (RB transcriptional corepressor 1)
- HDAC8 (histone deacetylase 8)
- HASPIN (histone H3 associated protein kinase)
- DSCC1 (DNA replication and sister chromatid cohesion 1)
- SGO1 (shugoshin 1)
- NIPBL (NIPBL cohesin loading factor)
